# chromaffin granule membrane

Organism: Gallus gallus
Source: Gene Ontology annotations
Aspect: cellular component
Evidence codes: IBA biological aspect of ancestor; IEA electronic annotation

The lipid bilayer surrounding a chromaffin granule, a specialized secretory vesicle found in the cells of adrenal glands and various other organs, which is concerned with the synthesis, storage, metabolism, and secretion of epinephrine and norepinephrine.

Genes annotated directly (2):
- ANXA7 (annexin A7): colocalizes with, IEA
- CYB561 (cytochrome b561): is active in, IBA | located in, IEA

Genes annotated directly: located in, IEA (6):
ATP8A1, DBH, DNAJC5, SLC17A9, SYT1, SYT2

Identifier: GO:0042584
Parent terms: is a secretory granule membrane; part of chromaffin granule
